Defects Of Contact Activation System (CAS) And Kallikrein/Kinin System (KKS) R-HSA-9651496
Homo sapiens, Enrichr library Reactome 2022

Set type: genes taking part in a curated pathway
Resource: https://reactome.org/download-data

Genes (15):
F12, F8, F9, FAM110A, GGCX, GP1BA, GP5, GP9, KLKB1, SERPING1, TPST1, TPST2, TTF2, VWF, ZNF160
